Sarcoma_Cecco05_31genes
Homo sapiens, GeneSigDB

Figure 1. Hierarchical clustering dendrogram of a subset of 31 genes from c with the highest expression in LS15

Tissue: Sarcoma
Study organism: Human
Platform: Custom cDNA Array
Source paper: PMID 15720420, Figure11

Genes (27):
- CLU (clusterin)
- DUSP5 (dual specificity phosphatase 5)
- ELOB (elongin B)
- AEBP1 (AE binding protein 1)
- CALD1 (caldesmon 1)
- PMVK (phosphomevalonate kinase)
- GATA6 (GATA binding protein 6)
- PLP2 (proteolipid protein 2)
- CLDN3 (claudin 3)
- OS9 (OS9 endoplasmic reticulum lectin)
- IL1R2 (interleukin 1 receptor type 2)
- TMEM187 (transmembrane protein 187)
- LUM (lumican)
- KPNA3 (karyopherin subunit alpha 3)
- MT1H (metallothionein 1H)
- SFRP4 (secreted frizzled related protein 4)
- ST6GAL1 (ST6 beta-galactoside alpha-2,6-sialyltransferase 1)
- TRAFD1 (TRAF-type zinc finger domain containing 1)
- PLG (plasminogen)
- GSTA2 (glutathione S-transferase alpha 2)
- PAM (peptidylglycine alpha-amidating monooxygenase)
- GLRX (glutaredoxin)
- CAPN12 (calpain 12)
- CDC7 (cell division cycle 7)
- MT1B (metallothionein 1B)
- KRT8 (keratin 8)
- BGN (biglycan)
